# xenobiotic transmembrane transporter activity

Organism: Sus scrofa
Source: Gene Ontology annotations
Aspect: molecular function
Evidence codes: IBA biological aspect of ancestor; IEA electronic annotation; ISS sequence or structural similarity

Enables the directed movement of a xenobiotic from one side of a membrane to the other. A xenobiotic is a compound foreign to the organism exposed to it. It may be synthesized by another organism (like ampicilin) or it can be a synthetic chemical.

Genes annotated directly (8):
- A0A287AE00: enables, IBA
- ABCB1 (ATP-binding cassette, sub-family B (MDR/TAP), member 1): enables, IBA
- SLC17A3 (solute carrier family 17 member 3): enables, IBA; IEA
- SLC22A2 (solute carrier family 22 member 2): enables, IEA; ISS
- SLC22A6 (solute carrier family 22 member 6): enables, IEA; ISS
- SLC22A8 (solute carrier family 22 member 8): enables, ISS
- SLC31A1 (solute carrier family 31 member 1): enables, ISS; IEA
- SLC37A3 (solute carrier family 37 member 3): enables, IBA; IEA

Genes annotated directly: enables, IEA (10):
SLC22A1, RALBP1, SLC47A1, LOC102157639, ATRAID, ABCC1, ABCC3, ABCC2, SLC47A2, ABCC5

Further genes annotated to more specific terms (14):
ABCC13, LOC100518860, ABCA8, ABCC11, ABCG2A, LOC100152536, LOC100517850, LOC102167784, ABCA3, LOC100738425, LOC100153359, ABCC10, SLC46A1, ABCB5

Identifier: GO:0042910
Parent terms: is a transmembrane transporter activity
Child terms with annotated genes: ABC-type xenobiotic transporter activity (18); methotrexate transmembrane transporter activity (1)
